Organism: Danio rerio
Source: ZFIN single-gene phenotypes, by affected structure or process
Aspect: biological process

Genes whose perturbation gives this phenotype (1):
- larp6a (La ribonucleoprotein 6, translational regulator a): (decreased process quality) larp6a<kg139/+> (AB) ZDB-PUB-200216-3

Phenotype: chorion development
The biological process whose specific outcome is the progression of a chorion from an initial condition to its mature state. This process begins with the formation of the structure and ends with the mature structure. The chorion is an extraembryonic membrane.
Identifier: GO:0060717
Parent terms: is a extraembryonic membrane development
